NMT1
Homo sapiens, miEAA, NPInter mature

microRNAs (68):
- hsa-miR-100-3p
- hsa-miR-103a-2-5p
- hsa-miR-1237-3p
- hsa-miR-1248
- hsa-miR-126-3p
- hsa-miR-136-3p
- hsa-miR-138-2-3p
- hsa-miR-146a-3p
- hsa-miR-146b-3p
- hsa-miR-16-1-3p
- hsa-miR-181a-2-3p
- hsa-miR-181a-3p
- hsa-miR-181b-5p
- hsa-miR-181c-3p
- hsa-miR-181d-5p
- hsa-miR-186-3p
- hsa-miR-192-3p
- hsa-miR-193b-3p
- hsa-miR-195-3p
- hsa-miR-198
- hsa-miR-19b-1-5p
- hsa-miR-19b-2-5p
- hsa-miR-204-5p
- hsa-miR-205-5p
- hsa-miR-211-5p
- hsa-miR-23b-3p
- hsa-miR-29a-3p
- hsa-miR-30b-3p
- hsa-miR-30c-1-3p
- hsa-miR-30c-2-3p
- hsa-miR-30d-3p
- hsa-miR-3145-3p
- hsa-miR-3163
- hsa-miR-3182
- hsa-miR-3191-3p
- hsa-miR-34a-3p
- hsa-miR-369-3p
- hsa-miR-374a-3p
- hsa-miR-374b-3p
- hsa-miR-379-3p
- hsa-miR-410-3p
- hsa-miR-412-3p
- hsa-miR-4251
- hsa-miR-4262
- hsa-miR-4291
- hsa-miR-4297
- hsa-miR-433-3p
- hsa-miR-491-3p
- hsa-miR-514a-3p
- hsa-miR-514b-3p
- hsa-miR-548q
- hsa-miR-556-3p
- hsa-miR-582-3p
- hsa-miR-585-3p
- hsa-miR-590-3p
- hsa-miR-604
- hsa-miR-615-3p
- hsa-miR-623
- hsa-miR-629-3p
- hsa-miR-637
- hsa-miR-670-3p
- hsa-miR-744-3p
- hsa-miR-767-3p
- hsa-miR-889-3p
- hsa-miR-92b-3p
- hsa-miR-935
- hsa-miR-99a-3p
- hsa-miR-99b-3p
